# Positive Regulation of Neuron Projection Development (GO:0010976)

Organism: Homo sapiens
Source: Enrichr library GO Biological Process 2026
Set type: genes annotated to a Gene Ontology biological process
Resource: http://www.geneontology.org/

Genes (99):
- ABL2 (ABL proto-oncogene 2, non-receptor tyrosine kinase)
- ALK (ALK receptor tyrosine kinase)
- ALKAL1 (ALK and LTK ligand 1)
- ALKAL2 (ALK and LTK ligand 2)
- APBB1 (amyloid beta precursor protein binding family B member 1)
- APOE (apolipoprotein E)
- ARF6 (ARF GTPase 6)
- ARHGAP35 (Rho GTPase activating protein 35)
- ARSB (arylsulfatase B)
- ATP1B2 (ATPase Na+/K+ transporting subunit beta 2)
- AVIL (advillin)
- BCL11A (BCL11 transcription factor A)
- BDNF (brain derived neurotrophic factor)
- BMP5 (bone morphogenetic protein 5)
- BMP7 (bone morphogenetic protein 7)
- BMPR1A (bone morphogenetic protein receptor type 1A)
- CAMK1 (calcium/calmodulin dependent protein kinase I)
- CAMK1D (calcium/calmodulin dependent protein kinase ID)
- CAMK2B (calcium/calmodulin dependent protein kinase II beta)
- CAPRIN1 (cell cycle associated protein 1)
- CAPRIN2 (caprin family member 2)
- CBFA2T2 (CBFA2/RUNX1 partner transcriptional co-repressor 2)
- COBL (cordon-bleu WH2 repeat protein)
- CUX2 (cut like homeobox 2)
- CX3CL1 (C-X3-C motif chemokine ligand 1)
- DAB2IP (DAB2 interacting protein)
- DBN1 (drebrin 1)
- DDR1 (discoidin domain receptor tyrosine kinase 1)
- DDR2 (discoidin domain receptor tyrosine kinase 2)
- DHX36 (DEAH-box helicase 36)
- DMD (dystrophin)
- DPYSL3 (dihydropyrimidinase like 3)
- EP300 (EP300 lysine acetyltransferase)
- EPHA3 (EPH receptor A3)
- FBXO38 (F-box protein 38)
- FES (FES proto-oncogene, tyrosine kinase)
- FUT9 (fucosyltransferase 9)
- FZD1 (frizzled class receptor 1)
- GPC2 (glypican 2)
- GPRASP3 (G protein-coupled receptor associated sorting protein family member 3)
- IL1RAPL1 (interleukin 1 receptor accessory protein like 1)
- INS (insulin)
- ITGA6 (integrin subunit alpha 6)
- KHDC3L (KH domain containing 3 like, subcortical maternal complex member)
- KIDINS220 (kinase D interacting substrate 220)
- LRP8 (LDL receptor related protein 8)
- LRRC7 (leucine rich repeat containing 7)
- LTK (leukocyte receptor tyrosine kinase)
- LYN (LYN proto-oncogene, Src family tyrosine kinase)
- MAGI2 (membrane associated guanylate kinase, WW and PDZ domain containing 2)
- MARK2 (microtubule affinity regulating kinase 2)
- MDK (midkine)
- NDNF (neuron derived neurotrophic factor)
- NDRG4 (NDRG family member 4)
- NPTN (neuroplastin)
- NTRK1 (neurotrophic receptor tyrosine kinase 1)
- NTRK2 (neurotrophic receptor tyrosine kinase 2)
- NTRK3 (neurotrophic receptor tyrosine kinase 3)
- P3H1 (prolyl 3-hydroxylase 1)
- PACSIN1 (protein kinase C and casein kinase substrate in neurons 1)
- PLA2G3 (phospholipase A2 group III)
- PLK5 (polo like kinase 5 (inactive))
- PLPPR5 (phospholipid phosphatase related 5)
- PLXNB2 (plexin B2)
- PLXNB3 (plexin B3)
- PRKCI (protein kinase C iota)
- PRKD1 (protein kinase D1)
- PTK2B (protein tyrosine kinase 2 beta)
- PTK6 (protein tyrosine kinase 6)
- PTK7 (protein tyrosine kinase 7 (inactive))
- PTN (pleiotrophin)
- PTPRD (protein tyrosine phosphatase receptor type D)
- RAP1A (RAP1A, member of RAS oncogene family)
- RAPGEF1 (Rap guanine nucleotide exchange factor 1)
- RAPGEF2 (Rap guanine nucleotide exchange factor 2)
- RELN (reelin)
- RET (ret proto-oncogene)
- RETREG3 (reticulophagy regulator family member 3)
- RIT2 (Ras like without CAAX 2)
- RYK (receptor like tyrosine kinase)
- S100A9 (S100 calcium binding protein A9)
- SCARB2 (scavenger receptor class B member 2)
- SCARF1 (scavenger receptor class F member 1)
- SCN1B (sodium voltage-gated channel beta subunit 1)
- SERPINI1 (serpin family I member 1)
- SETX (senataxin)
- SMAD1 (SMAD family member 1)
- SNX3 (sorting nexin 3)
- STMN2 (stathmin 2)
- STYXL1 (serine/threonine/tyrosine interacting like 1)
- TENM3 (teneurin transmembrane protein 3)
- TOX (thymocyte selection associated high mobility group box)
- TUBB2B (tubulin beta 2B class IIb)
- TWF1 (twinfilin actin binding protein 1)
- TWF2 (twinfilin actin binding protein 2)
- VLDLR (very low density lipoprotein receptor)
- WNT5A (Wnt family member 5A)
- ZDHHC15 (zDHHC palmitoyltransferase 15)
- ZNF804A (zinc finger protein 804A)
